Organism: Danio rerio
Source: ZFIN single-gene phenotypes, by affected structure or process
Aspect: biological process

Genes whose perturbation gives this phenotype (1):
- bmp6 (bone morphogenetic protein 6): (increased process quality) bmp6<hj2/hj2> ZDB-PUB-220602-13

Phenotype: canonical NF-kappaB signal transduction
An intracellular signaling cassette characterized by the I-kappaB-kinase (IKK)-dependent activation of NF-kappaB, also known as the canonical NF-kappaB signaling cascade. The cascade begins with activation of a trimeric IKK complex (consisting of catalytic kinase subunits IKKalpha and/or IKKbeta, and the regulatory scaffold protein NEMO) and ends with the regulation of transcription of target genes by NF-kappaB. In a resting state, NF-kappaB dimers are bound to I-kappaB proteins, sequestering NF-kappaB in the cytoplasm. Phosphorylation of I-kappaB targets I-kappaB for ubiquitination and proteasomal degradation, thus releasing the NF-kappaB dimers, which can translocate to the nucleus to bind DNA and regulate transcription. The canonical NF-kappaB pathway is mainly stimulated by proinflammatory cytokines such as IL-1beta, tumor necrosis factor (TNF)-alpha, antigen ligands, and toll-like receptors (TLRs).
Identifier: GO:0007249
Synonyms: canonical NF-kappaB signaling cascade; I-kappaB kinase/NF-kappaB cascade; I-kappaB kinase/NF-kappaB signal transduction; I-kappaB kinase/NF-kappaB signaling
Parent terms: is a intracellular signaling cassette
